Organism: Xenopus laevis
Source: Gene Ontology annotations
Aspect: molecular function
Evidence codes: IEA electronic annotation

Genes annotated directly (1):
- nudt1.S (nudix hydrolase 1 S homeolog): enables, IEA

GO term: dATP diphosphatase activity
Catalysis of the reaction: dATP + H2O = dAMP + H+ + diphosphate.
Identifier: GO:0008828
Synonyms: 2-hydroxy-(d)ATP pyrophosphatase activity; 2-hydroxy-(deoxy)adenosine-triphosphate pyrophosphatase activity; dATP pyrophosphohydrolase activity
Parent terms: is a nucleoside triphosphate diphosphatase activity
